cardiolipin binding
Xenopus laevis, Gene Ontology annotations

Binding to cardiolipin.

Identifier: GO:1901612
Parent terms: is a phosphatidylglycerol binding
Aspect: molecular function
Evidence codes: IEA electronic annotation; ISS sequence or structural similarity

Genes annotated directly (4):
- plekhn1.L (pleckstrin homology domain containing N1 L homeolog): enables, IEA
- plekhn1.S (pleckstrin homology domain containing N1 S homeolog): enables, IEA
- spata18b.S (spermatogenesis associated 18b S homeolog): enables, ISS
- uqcc3.L (ubiquinol-cytochrome c reductase complex assembly factor 3 L homeolog): enables, ISS
